Organism: Escherichia coli K-12 MG1655
Source: iModulonDB, dataset modulome
Method: independent component analysis of an RNA expression compendium
Expression variance explained: 0.19%

Member genes:
- tsx (b0411): nucleoside-specific channel-forming protein Tsx [Cell wall/membrane/envelope biogenesis]
- ycdZ (b1036): putative inner membrane protein [Function unknown]
- cdd (b2143): cytidine/deoxycytidine deaminase [Nucleotide transport and metabolism]
- nupC (b2393): nucleoside:H(+) symporter NupC [Intracellular trafficking, secretion, and vesicular transport]
- nupG (b2964): nucleoside:H(+) symporter NupG [Carbohydrate transport and metabolism]
- tsgA (b3364): putative transporter TsgA [Carbohydrate transport and metabolism]
- udp (b3831): uridine phosphorylase [Nucleotide transport and metabolism]
- yjcB (b4060): uncharacterized protein YjcB [Function unknown]
- deoC (b4381): deoxyribose-phosphate aldolase [Nucleotide transport and metabolism]
- deoA (b4382): thymidine phosphorylase [Nucleotide transport and metabolism]
- deoB (b4383): phosphopentomutase [Nucleotide transport and metabolism]

iModulon: Nucleoside iModulon
Regulator: Crp+CytR
Function: Transport and utilization of ribonucleosides and deoxyribonucleosides
Category: Nucleotide Metabolism
Overlap with the known regulon: precision 64%, recall 64%
